# Oxyphil Cells

Organism: Homo sapiens
Source: Enrichr library PanglaoDB Augmented 2021
Set type: marker genes of a cell type
Resource: https://panglaodb.se/

Genes (94):
- ACACB (acetyl-CoA carboxylase beta)
- ACTN2 (actinin alpha 2)
- ACVR2B (activin A receptor type 2B)
- ADCY2 (adenylate cyclase 2)
- ADCYAP1R1 (ADCYAP receptor type I)
- ADIPOQ (adiponectin, C1Q and collagen domain containing)
- ADRA1A (adrenoceptor alpha 1A)
- ANO5 (anoctamin 5)
- ART3 (ADP-ribosyltransferase 3 (inactive))
- ASB10 (ankyrin repeat and SOCS box containing 10)
- ASB15 (ankyrin repeat and SOCS box containing 15)
- ATP1A2 (ATPase Na+/K+ transporting subunit alpha 2)
- ATP1B2 (ATPase Na+/K+ transporting subunit beta 2)
- BTNL9 (butyrophilin like 9)
- C10orf71 (chromosome 10 open reading frame 71)
- C14orf180 (chromosome 14 open reading frame 180)
- CACNA1S (calcium voltage-gated channel subunit alpha1 S)
- CACNB2 (calcium voltage-gated channel auxiliary subunit beta 2)
- CADM2 (cell adhesion molecule 2)
- CASQ2 (calsequestrin 2)
- CD300LG (CD300 molecule like family member g)
- CECR2 (CECR2 histone acetyl-lysine reader)
- CKMT2 (creatine kinase, mitochondrial 2)
- CMYA5 (cardiomyopathy associated 5)
- CNTFR (ciliary neurotrophic factor receptor)
- COL9A1 (collagen type IX alpha 1 chain)
- CTAGE14P (CTAGE family member 14, pseudogene)
- CTAGE3P (CTAGE family member 3, pseudogene)
- CTNNA3 (catenin alpha 3)
- DHRS7C (dehydrogenase/reductase 7C)
- DNAJC5G (DnaJ heat shock protein family (Hsp40) member C5 gamma)
- DTNA (dystrobrevin alpha)
- ESRRB (estrogen related receptor beta)
- FAM110D (family with sequence similarity 110 member D)
- FBXO40 (F-box protein 40)
- FGF13 (fibroblast growth factor 13)
- FILIP1 (filamin A interacting protein 1)
- GALNT16 (polypeptide N-acetylgalactosaminyltransferase 16)
- GARIN6 (golgi associated RAB2 interactor family member 6)
- GARNL3 (GTPase activating Rap/RanGAP domain like 3)
- GCM2 (GCM transcription factor 2)
- GREB1 (growth regulating estrogen receptor binding 1)
- HFM1 (helicase for meiosis 1)
- HHATL (hedgehog acyltransferase like)
- HIF3A (hypoxia inducible factor 3 subunit alpha)
- HRC (histidine rich calcium binding protein)
- KBTBD12 (kelch repeat and BTB domain containing 12)
- KBTBD13 (kelch repeat and BTB domain containing 13)
- KCNJ11 (potassium inwardly rectifying channel subfamily J member 11)
- L2HGDH (L-2-hydroxyglutarate dehydrogenase)
- LDB3 (LIM domain binding 3)
- LMOD2 (leiomodin 2)
- LRP1B (LDL receptor related protein 1B)
- LRRC2 (leucine rich repeat containing 2)
- MAPT (microtubule associated protein tau)
- MTND5P16 (MT-ND5 pseudogene 16)
- MYH6 (myosin heavy chain 6)
- MYH7 (myosin heavy chain 7)
- MYH7B (myosin heavy chain 7B)
- MYL3 (myosin light chain 3)
- MYLK3 (myosin light chain kinase 3)
- NMRK2 (nicotinamide riboside kinase 2)
- NT5C1A (5'-nucleotidase, cytosolic IA)
- PDE11A (phosphodiesterase 11A)
- PIAS2 (protein inhibitor of activated STAT 2)
- PPP1R1A (protein phosphatase 1 regulatory inhibitor subunit 1A)
- PPP1R3A (protein phosphatase 1 regulatory subunit 3A)
- PREX2 (phosphatidylinositol-3,4,5-trisphosphate dependent Rac exchange factor 2)
- PTCHD1 (patched domain containing 1)
- PTGR2 (prostaglandin reductase 2)
- PYGM (glycogen phosphorylase, muscle associated)
- RBFOX1 (RNA binding fox-1 homolog 1)
- RGMA (repulsive guidance molecule BMP co-receptor a)
- RPL7P3 (ribosomal protein L7 pseudogene 3)
- RYR2 (ryanodine receptor 2)
- SCN2B (sodium voltage-gated channel beta subunit 2)
- SCN4A (sodium voltage-gated channel alpha subunit 4)
- SLC2A4 (solute carrier family 2 member 4)
- SLC35F1 (solute carrier family 35 member F1)
- SMYD1 (SET and MYND domain containing 1)
- SORBS1 (sorbin and SH3 domain containing 1)
- SPTB (spectrin beta, erythrocytic)
- SRL (sarcalumenin)
- SYCP2L (synaptonemal complex protein 2 like)
- SYNPO2L (synaptopodin 2 like)
- TFDP2 (transcription factor Dp-2)
- TMEM266 (transmembrane protein 266)
- TRDN (triadin)
- TRIM72 (tripartite motif containing 72)
- USP17L11 (ubiquitin specific peptidase 17 like family member 11)
- USP17L2 (ubiquitin specific peptidase 17 like family member 2)
- WIPF3 (WAS/WASL interacting protein family member 3)
- XPNPEP3 (X-prolyl aminopeptidase 3)
- ZNF483 (zinc finger protein 483)
